# seryl-tRNA aminoacylation

Organism: Aspergillus nidulans FGSC A4
Source: Gene Ontology annotations
Aspect: biological process
Evidence codes: IEA electronic annotation

The process of coupling serine to seryl-tRNA, catalyzed by seryl-tRNA synthetase. The seryl-tRNA synthetase is a class-II synthetase. The activated amino acid is transferred to the 3'-OH group of a serine-accetping tRNA.

Genes annotated directly (1):
- ANIA_08867 (serine--tRNA ligase SES1): involved in, IEA

Further genes annotated to more specific terms (1):
ANIA_10353

Identifier: GO:0006434
Parent terms: is a tRNA aminoacylation for protein translation
Child terms with annotated genes: mitochondrial seryl-tRNA aminoacylation (1)
